Set: NEK2 human kinase ARCHS4 coexpression
Species: Homo sapiens
Database: Enrichr library ARCHS4 Kinases Coexp
Set type: genes whose expression correlates most with the named gene across public RNA-seq samples
Resource: http://amp.pharm.mssm.edu/archs4

Genes (299):
ACTL6A, AFG2A, ANLN, ANP32E, ARHGAP11A, ARHGAP11B, ARHGAP19, ARHGAP19-SLIT1, ARHGEF39, ARL6IP1, ASPM, ATP8B5P, AURKA, AURKB, BARD1, BIRC5, BLM, BORA, BRCA1, BRCA2, BRD8, BRIX1, BUB1, BUB1B, BUB1B-PAK6,
BUB3, C18orf54, C4orf46, CATSPER3, CCDC150, CCDC18, CCDC77, CCNA2, CCNB1, CCNB2, CCNF, CCT3, CCT4, CCT5, CCT6A, CCT8, CDC20, CDC25C, CDC6, CDC7, CDCA2, CDCA3, CDCA4, CDCA5, CDCA8,
CDK1, CDKN3, CENPA, CENPE, CENPF, CENPI, CENPK, CENPL, CENPN, CENPO, CENPQ, CENPU, CEP44, CEP55, CEP70, CHAF1B, CHEK1, CHEK2, CIP2A, CIT, CKAP2, CKAP2L, CKAP5, CKS1B, CKS2,
CSE1L, CSNK2A1, CSTF1, DBF4, DCAF7, DCP2, DDIAS, DDX10, DDX39A, DEPDC1, DEPDC1B, DFFA, DHFR, DIAPH3, DLGAP5, DNAJC9, DTL, DTYMK, E2F7, ECT2, EIF1AX, EIF4E, EME1, ERCC6L, ESCO2,
ESPL1, EXO1, EXOSC8, EZH2, FANCD2, FANCI, FBXO5, FOXM1, G2E3, G3BP1, GAS2L3, GEMIN2, GINS1, GINS2, GMNN, GMPS, GPSM2, GTSE1, H2AZ1, HASPIN, HAUS8, HJURP, HMGB1, HMGB2, HMGB3,
HMGN2, HMMR, HNRNPR, HP1BP3, HROB, HSPD1, HSPE1P8, HYLS1, ILF2, INCENP, IQGAP3, KBTBD2, KIF11, KIF14, KIF15, KIF18A, KIF18B, KIF20A, KIF20B, KIF22, KIF23, KIF24, KIF2C, KIF4A, KIFC1,
KNL1, KNSTRN, KNTC1, KPNA2, LBR, LIN9, MAD2L1, MAPK6P3, MASTL, MCM10, MCM8, MDC1, MELK, METAP2, MGME1, MIS18A, MIS18BP1, MKI67, MMS22L, MND1, MORF4L1, MORF4L2, MRPL13, MRTO4, MTFR2,
MZT1, NCAPD2, NCAPG, NCAPG2, NCAPH, NDC1, NDC80, NEDD1, NEIL3, NEK2P4, NEK3, NEMP1, NUF2, NUP155, NUP205, NUP37, NUSAP1, OIP5, OR51B5, OR7E29P, ORC1, ORC6, PA2G4, PAICS, PARPBP,
PBK, PCNA, PIF1, PIMREG, PLK1, PLK4, POC1A, POLQ, PPAT, PPIL1, PRC1, PRPF4, PRR11, PSMA4, PSMD14, PSRC1, PTTG1, RAC1P5, RACGAP1, RAD21, RAD51AP1, RAD54B, RAN, RBMX, RFC3,
RFC4, RFC5, RHNO1, RMI1, RNASEH2A, RP11-139K1.2, RP11-290L7.5, RP11-367E12.4, RP11-420K10.1, RP11-61N20.3, RPS2P41, RRM1, RRM2, RTKN2, RUMY1, RUMY2, RUMY3, RUMY4, SACK1D, SAE1, SAPCD2, SASS6, SBNO1, SERBP1, SGO1,
SGO2, SHCBP1, SHISA3, SINHCAF, SKA1, SKA2, SKA3, SMARCAD1, SMC2, SMC3, SMC4, SPAG5, SPC24, SPC25, SPDL1, SRSF10, SRSF3, STIL, SUMO2, SUV39H2, SUZ12, SYNCRIP, TAF1B, TAF5, TARS1,
TCP1, TGFBR1, THAP1, TICRR, TIMELESS, TMPO, TPX2, TRAIP, TRIM59, TRIP13, TROAP, TTK, TUBA1B, TUBB4B, UBE2C, UBE2S, UBE2T, USP1, VRK1, WDHD1, WDR12, WEE1, XPO1, ZWINT
